Organism: Homo sapiens
Source: miEAA, miRWalk GO mature

microRNAs (3):
- hsa-miR-17-5p
- hsa-miR-26b-5p
- hsa-miR-128-3p

microRNA set: GO0032795 heterotrimeric g protein binding
